microRNA set: bud elongation involved in lung branching (GO:0060449)
Species: Mus musculus
Database: miEAA, GO Annotations indirect mature

microRNAs (32):
mmu-miR-31-5p, mmu-miR-20a-5p, mmu-miR-133a-3p, mmu-miR-467f, mmu-miR-429-3p, mmu-miR-1943-5p, mmu-let-7b-5p, mmu-miR-200c-3p, mmu-miR-3473a, mmu-miR-466a-3p, mmu-miR-297b-3p, mmu-miR-375-3p, mmu-miR-758-3p, mmu-miR-185-5p, mmu-miR-467g, mmu-miR-106b-5p, mmu-miR-686, mmu-miR-17-5p, mmu-miR-21a-5p, mmu-miR-381-3p, mmu-miR-200b-3p, mmu-miR-669m-3p, mmu-miR-466n-3p, mmu-miR-882, mmu-miR-338-3p,
mmu-miR-206-3p, mmu-miR-466d-3p, mmu-miR-494-3p, mmu-miR-466e-3p, mmu-miR-669f-3p, mmu-miR-539-3p, mmu-miR-29c-3p
